signal transduction in response to DNA damage
Danio rerio, FishEnrichr library Phenotype GeneRIF Predicted zscore

Set type: genes predicted for the term from their co-expression with genes already linked to it

Genes (102):
adrb1, ajuba, akt2, apela, arf1, asb11, aspm, aurka, axin1, bms1, brd2a, ccnd1, cdc25b, cdc6, cdh1, cdk2, cdt1, chd7, cnot8, ctcf, ctnna1, ddx27, ddx39ab, desi2, dkc1,
dtl, dvl2, e2f7, eftud2, elavl1a, esco2, etv4, ezh2, fbl, foxi1, fzd7b, gdf3, gdf6a, gspt1l, hcfc1a, hdac1, hells, id1, kita, kri1, mapk14a, mdm2, metap2b, mtrex, mych,
nanog, ncapd2, ncaph, nipblb, nucleolin, nusap1, panx1a, pard6gb, pax3a, pes1, pnn, pou5f3, prim1, prmt6, prps1a, pwp2h, rac1a, racgap1, rarab, rbmx, ror2, rrm2, ruvbl1, ruvbl2, sae1,
sall4, sass6, selenoh, slc43a1a, smad5, smarca4a, smo, smyd5, snai1a, snu13b, sox11b, sox3, sp1, spast, ssrp1a, stm, tbx16, tdgf1, tnpo2a, ttk, uhrf1, unga, vangl2, vox, vrtn,
wdr43, ybx1
